presumptive diencephalon
Danio rerio, FishEnrichr library Phenotype GeneRIF

Set type: genes linked to the term through PubMed papers that mention both

Genes (9):
wls, fzd8a, znf703, otpb, znf503, cyp26b1, dbx1b, sfrp1a, wnt8b
